Ewing sarcoma
Drosophila melanogaster, Alliance of Genome Resources disease annotations

A connective tissue cancer that has material basis in neural crest cells derives from undeveloped, undifferentiated neuroectoderm.

Identifier: DOID:3369
Synonyms: ES; Ewing's family localized tumor; Ewing's Sarcoma; Ewing's sarcoma/peripheral primitive neuroectodermal tumor; Ewing's Tumor; Ewings sarcoma
Parent terms: is a sarcoma; is a connective tissue cancer
Evidence codes: IEA electronic annotation

Associated genes (3):
- Kdm3 (Lysine demethylase 3): marker via orthology, IEA based on KDM3A (Hsa)
- caz (cabeza): implicated via orthology, IEA based on EWSR1 (Hsa)
- CG5916 (uncharacterized protein): implicated via orthology, IEA based on MSB3 (Sce), MSB4 (Sce)
